glycoprotein Ib-IX-V complex
Rattus norvegicus, Gene Ontology annotations

A transmembrane signaling receptor complex found exclusively on platelets. Involved in haemostasis and thrombosis where it aids blood coagulation.

Identifier: GO:1990779
Synonyms: CD42; GPIb-IX-V complex; GPIb-V-IX complex
Parent terms: is a glycoprotein complex; is a plasma membrane signaling receptor complex
Aspect: cellular component
Evidence codes: IBA biological aspect of ancestor; ISO sequence orthology

Genes annotated directly (4):
- Gp5 (glycoprotein V (platelet)): part of, IBA; ISO
- Gp1bb (glycoprotein Ib platelet subunit beta): part of, ISO
- Gp1ba (glycoprotein Ib platelet subunit alpha): part of, ISO
- Gp9 (glycoprotein IX (platelet)): part of, ISO
